# protein trimerization

Organism: Homo sapiens
Source: Harmonizome dataset GO Biological Process Annotations 2023
Set type: biological process
Association: gene-biological process associations from curated gene annotations
Measurement: association by literature curation

The formation of a protein trimer, a macromolecular structure consisting of three noncovalently associated identical or nonidentical subunits. (Gene Ontology, GO_0070206)

Genes (15):
- ALOX5AP (arachidonate 5-lipoxygenase activating protein)
- AMH (anti-Mullerian hormone)
- ASIC1 (acid sensing ion channel subunit 1)
- CLYBL (citramalyl-CoA lyase)
- HLA-G (major histocompatibility complex, class I, G)
- ITLN1 (intelectin 1)
- MLKL (mixed lineage kinase domain like pseudokinase)
- P2RX3 (purinergic receptor P2X 3)
- PNPT1 (polyribonucleotide nucleotidyltransferase 1)
- PXDN (peroxidasin)
- SCARA5 (scavenger receptor class A member 5)
- SIGMAR1 (sigma receptor chaperone 1)
- SLC1A2 (solute carrier family 1 member 2)
- SLC1A5 (solute carrier family 1 member 5)
- STEAP4 (STEAP4 metalloreductase)

Link: http://amigo.geneontology.org/amigo/term/GO_0070206
